# RS-17053

Organism: Homo sapiens
Source: Harmonizome dataset DGIdb Drug Targets 2026
Set type: drug
Association: protein-drug associations by data aggregation and curation
Measurement: association by data aggregation

Genes (9):
- ADRA1D (adrenoceptor alpha 1D)
- ADRA1A (adrenoceptor alpha 1A)
- ALOX15 (arachidonate 15-lipoxygenase)
- MAPK1 (mitogen-activated protein kinase 1)
- TP53 (tumor protein p53)
- CYP2C19 (cytochrome P450 family 2 subfamily C member 19)
- CYP1A2 (cytochrome P450 family 1 subfamily A member 2)
- CYP2D6 (cytochrome P450 family 2 subfamily D member 6 (gene/pseudogene))
- CYP3A4 (cytochrome P450 family 3 subfamily A member 4)

Link: https://dgidb.org/results?searchType=drug&searchTerms=RS-17053
